# negative regulation of blood pressure

Organism: Homo sapiens
Source: Gene Ontology annotations
Aspect: biological process
Evidence codes: IBA biological aspect of ancestor; IDA direct assay; IEA electronic annotation; ISS sequence or structural similarity

Any process in which the force of blood traveling through the circulatory system is decreased.

Genes annotated directly (11):
- ADIPOQ (adiponectin, C1Q and collagen domain containing): involved in, IDA PMID:17327472
- DRD2 (dopamine receptor D2): involved in, ISS
- DRD3 (dopamine receptor D3): involved in, ISS
- NOS1 (nitric oxide synthase 1): involved in, IBA
- SCPEP1 (serine carboxypeptidase 1): involved in, ISS; IEA
- RNLS (renalase, FAD dependent amine oxidase): involved in, IDA PMID:15841207
- FFAR3 (free fatty acid receptor 3): involved in, ISS
- NOS3 (nitric oxide synthase 3): involved in, IBA
- APLN (apelin): involved in, ISS; IEA
- CALCA (calcitonin related polypeptide alpha): involved in, IEA | acts upstream of or within, IDA PMID:10642343
- NOS2 (nitric oxide synthase 2): involved in, IBA

Genes annotated directly: involved in, IEA (12):
ADM2, BDKRB1, GJA5, NPY, OXT, ABAT, ADORA1, UCN, SNX5, PPARA, NPPA, VEGFC

Further genes annotated to more specific terms (15):
- TAC4 (tachykinin precursor 4)
- ADRB3 (adrenoceptor beta 3)
- MIR17 (microRNA 17)
- NPPB (natriuretic peptide B)
- GPR37L1 (G protein-coupled receptor 37 like 1)
- MRGPRD (MAS related GPR family member D)
- ADRB2 (adrenoceptor beta 2)
- ADRB1 (adrenoceptor beta 1)
- TAC1 (tachykinin precursor 1)
- NTSR1 (neurotensin receptor 1)
- BMPR2 (bone morphogenetic protein receptor type 2)
- AGTR2 (angiotensin II receptor type 2)
- TNF (tumor necrosis factor)
- KL (klotho)
- SOD2 (superoxide dismutase 2)

Identifier: GO:0045776
Synonyms: down regulation of blood pressure; down-regulation of blood pressure; downregulation of blood pressure
Parent terms: is a regulation of blood pressure
Child terms with annotated genes: negative regulation of systemic arterial blood pressure (17)
